Disease: Respiratory Tract Diseases
Species: Homo sapiens
Database: Comparative Toxicogenomics Database
Identifier: MESH:D012140

Marker or mechanism genes (6):
- ACE (angiotensin I converting enzyme): PMID 14657821
- ALB (albumin): PMID 8431628
- DAPK1 (death associated protein kinase 1): PMID 23872714
- IFNG (interferon gamma): PMID 21937650
- TNF (tumor necrosis factor): PMID 22414385
- PEPD (peptidase D): PMID 16470701
